Organism: Danio rerio
Source: FishEnrichr library GO Molecular Function 2018
Set type: genes annotated to a Gene Ontology molecular function

Genes (22):
polr1a polr1b polr1c polr1d polr1f polr1h polr2a polr2b polr2c polr2d polr2ea polr2eb polr2f polr2g polr2i polr2j polr2l polr3a polr3b polr3h polr3k polrmt

Set: 5'-3' RNA polymerase activity (GO:0034062)
